Organism: Mus musculus
Source: miEAA, miRBase Seed family mature

microRNAs (2):
- mmu-miR-140-5p
- mmu-miR-876-3p

microRNA set: AGUGGUU
